Organism: Homo sapiens
Source: Harmonizome dataset CTD Gene-Chemical Interactions
Set type: chemical
Association: gene-chemical associations by manual literature curation
Measurement: association by literature curation

Genes (7):
- CCL4 (C-C motif chemokine ligand 4)
- CCL5 (C-C motif chemokine ligand 5)
- CCL2 (C-C motif chemokine ligand 2)
- VEGFA (vascular endothelial growth factor A)
- IL6R (interleukin 6 receptor)
- ABCB1 (ATP binding cassette subfamily B member 1)
- CXCL8 (C-X-C motif chemokine ligand 8)

Gene list: Proscillaridin
Link: http://ctdbase.org/detail.go?type=chem&acc=D011442
